COV362
Homo sapiens, Harmonizome dataset CCLE Cell Line Gene Expression Profiles

cell line derived from ovary (Cancer Cell Line Encyclopedia)

Set type: cell line
Association: gene-cell line associations by differential expression of gene across cell lines
Measurement: gene expression by microarray

High expression (297):
GARIN4 TMA16 LILRB3 LTN1 TMC1 NAF1 NOX4 FAM170A PNOC MARCHF1 FAM107A MAGI1-IT1 OR2F2 SVIL CDH20 KPNA2 MYADML2 IFNA6 FABP3 ENPP7 RWDD2B LOC100506790 RCAN2 DOK5 TMEM239
IGF2BP3 C1D RNLS KIF20B NCKAP1 TACR1 PWRN1 TEX13A SMR3B TMEM65 DSPP TMEM126A POU3F4 IL17F KAAG1 PDE6B RPS3 LOC100507419 SHISA3 HEMK2 LILRA4 KLF17 RFK CCL13 CCDC6
GAS8-AS1 USP16 SLC6A11 CHRDL1 SCNN1A TTLL11 TMEM192 DHRS7C FUT5 SOX17 XAGE3 KCNC3 SMNDC1 FIBP C10orf53 DEFB119 SEMG2 MAP1LC3C TEX35 TOB1 PLEKHA3 RPL5 LOC100506319 EFHD2 TSPEAR-AS2
SMR3A SNHG5 PATE1 SH3RF1 GOT1L1 LOC100288123 SPAG8 EIF1AD CHRNA2 SORCS2 ACP4 PRB1 SPON1 GLUD1 FSHB GCNT7 GLP1R OR4D1 CXCR6 ZNF367 FGF18 PZP EIF3M LOC145783 IGLON5
FAM170B LOC339803 WWC2-AS2 SLFNL1 S100A5 STRA6 HPF1 FGF22 TMEM225 MAJIN CCT8 FAM169BP LOC100129476 PTGR2 AVPR2 PCDHA2 LILRP2 PRR29 TECTA SLC26A1 TAC4 CCL27 MAT2B CEP55 FAM20A
IL25 KCTD6 EMX2 CAPS2 ZBTB3 CGNL1 LOC100506679 LOC100129098 QSER1 F13B B3GALNT1 NAB1 WWTR1-AS1 MYBPC3 PARD3B TANC1 SERTM1 BPIFB2 GALNT9 TTF2 TRIML1 NLGN4X IFIT2 SCT LINC00314
LILRB5 NEMP2 CDH6 IQCF6 AKAP4 TM6SF2 PRKAG2 PDHB TMCO5A SLC25A24 CRISPLD1 ADAD2 SRP9 KLK2 MKRN7P MAL TMIE LOC100506358 C14orf180 MSMO1 LOC100506999 EHD4 ATP6V1G3 MEOX1 PAX6
H1-8 EXD3 PLCE1 CDH5 MEIS1 TMEM14B NDUFS8 GABRB1 C1QTNF9 IGLV3-19 C1orf87 PCDHGB6 HAMP CMA1 CRIP1 LOC221122 BPIFA2 C1QC DPEP3 FLJ31104 RAI2 PWWP2A ADIG MED7 MYH2
LOC100506368 DDX60 AQP7 NDUFC2 CCDC90B ETAA1 CDKN2AIP ADAMTSL3 RPS24 SERPINA7 RMST UMODL1-AS1 CLEC4G FAM50B NPAS2 RBMY3AP MAS1L CCNA1 FAM47A C9orf50 GHRL ATP5PF CCDC146 EMX2OS SCGB3A1
PDHA2 FOXS1 SNORD8 GREP1 RACK1 TENM4 TMEM14C SLC34A1 ZC3H15 CDR1 B3GAT1-DT TEKT1 FUBP1 NAT8 NABP1 KLK3 CACNB1 FUBP3 TRIM8 NPR1 DEFB125 ECSCR SLC16A8 TRAV20 SLC66A1LP
MYCBPAP FHIP1A SPATA31F2P MAG CHCT1 KRT27 FSHR CFAP100 APCS WFDC9 DNAAF11 POLD3 PEX13 WNT7A ACTC1 NFATC2 IFNK LOC100507630 NXPH2 C1orf226 DPYSL3 LRTM2 CMTM7 P2RY6 CA7
SPATA32 CD5L CLGN C6orf118 SRCIN1 KRTAP10-11 ZMYM1 MAML1 KLHL10 TTC23L APRG1 CACNG2 CLDN16 KIF19 SOFU1 HLA-DQB2 PRR32 TPPP2 HOXB4 BPIFA1 KRTAP13-1 LINC00184

Low expression (631):
MCM3AP, APMAP, RNF34, NKAPL, ARR3, DPAGT1, ZNF317, TMEM232, MBD3, VPS16, ATG4D, EIF2B5, TFIP11, SLC38A7, BAX, CENPT, C19orf25, MCCC1, UNC119, DEPDC5, POLDIP3, C9orf152, NAT9, MAP6D1, MLX,
ACAD8, SRSF4, LONP1, MIPEP, PIDD1, FGF21, SPECC1L, NPFFR1, SUPT6H, ARHGEF7, GYS1, CDS2, GGA1, MBTPS1, ALKBH4, GBA2, KRTAP3-3, TMEM120B, CEP76, CIAPIN1, LINC00323, RPN2, PTOV1, BCO2, TMEM50B,
RALGAPB, NDUFAF5, SFSWAP, MED9, CRNKL1, TMEM167A, GFOD2, DDX19A, PLD5, CYTH2, PIN1, ANAPC5, CDC37, DCDC2B, SMYD4, ATXN7L3, ATP6V0A2, RTN4IP1, FLOT2, KATNB1, VRK3, ZSWIM7, PTDSS1, RDH12, DNAJC27,
FASTKD5, PLEKHJ1, RETREG3, SLC9A1, TRMU, PSD, ACTR5, LRRC46, FKRP, PRSS53, PPP5C, GGT7, LOC653160, DHX37, KRT34, COLEC10, RAD17, ATP6V1C1, CORO7, UBE2G2, ANKLE2, CRYGS, HYOU1, ABHD13, TBC1D20,
NUP93, PSMD3, PHAF1, VAPA, GMEB1, ACIN1, PAFAH1B2, PIP5K1C, SDF2L1, LOC100506530, MUM1, GRWD1, RUNDC1, MCOLN1, VMA12, IKBKB, PPIL2, TMEM260, DGKZ, VPS25, LIN7B, WDR59, FXR2, TMED6, ZNF202,
SLC38A12, THOP1, COQ9, E2F4, SYMPK, ACO2, OGFOD2, FYRD1, PPP1R12B, DHX35, NAPB, PIGH, TAGLN3, MEGF8, RNFT1, GATC, PRKAB1, METTL4, ALG5, RANBP10, PIK3R2, LRP1B, ALOX12B, CES2, PAFAH2,
TRPC4AP, PPP1R12C, LIG4, GSX2, KLF16, SIRT3, PIP4K2B, SFI1, GNAT3, AP3B1, COL24A1, ATXN2L, SMG9, L3MBTL2, EWSR1, SPTSSA, ULK1, E2F8, PACC1, SAFB, TMEM160, JKAMP, OLAH, ZW10, RYR3,
SDF2, FBXO31, WBP4, MAN2B1, YTHDC2, MAVS, RAB2B, PWP2, SOCS7, BECN1, STX12, SPATA22, COPA, KPTN, SLC6A13, EXTL3, BBC3, RNF13, CYP7A1, SAE1, FBXO7, XRCC1, LOC145845, IL34, MTG2,
QTRT1, AMFR, PRMT7, RAB5C, NBPF3, SND1-IT1, SREK1IP1, ELAC2, PDE6H, IST1, ESX1, GLRA3, POP1, PSKH1, PLPP6, BLCAP, ABHD12, CYP21A2, PRKD2, ATP1A4, LOC100506379, RELCH, COX6C, CFP, ZBED4,
HSPBP1, TOP3A, FYTTD1, GPATCH8, PSME3, TSSC4, PAXBP1, CTNNBL1, CDK10, MACROH2A1, USP14, RAD54B, FOXRED1, PSMD13, RANBP3, UMOD, MYPOP, LOC100505853, AP3M2, CBFA2T2, MC4R, TADA2A, POLDIP2, RBBP9, TEPSIN,
APBB3, AKAP10, KCTD5, BLTP2, C20orf96, SLC12A9, NAP1L4, ZNF45, NCOA1, ZZEF1, NUP88, LOC400654, ATP5IF1, GGTLC1, ZNF526, PDIA3, RNF126, SLC39A3, CHURC1, CHRNB1, APLN, RAB35, LIPJ, EP400, NEMF,
LIG3, SAP25, PRKY, HSD17B4, UBE2O, KAT2A, TYK2, ALDH16A1, SPPL3, SLC67A1, IPO13, LTK, KCNAB1, VPS13B, SGTA, STARD3, DNM2, COG4, SUPT7L, KATNIP, MAP2K2, OR11A1, TUG1, PPP2R1A, COX4I1,
TMEM161B, NAA16, PLN, PSME3IP1, TAOK2, ERAL1, KHDC3L, ZNF576, TSG101, PCSK7, POC5, FUT2BP, CNOT3, PSPC1, CYP11B2, SANBR, EZH1, PIGN, GPR83, CTSK, C1orf162, RANGAP1, GOLGA7, MIR4453HG, DCAF5,
MED24, GCH1, CLHC1, RLBP1, SIRAL2, TMEM50A, QPCTL, SIRT6, BIN3, POLR2C, AP5M1, UBE2B, LYPLA2, RPS23, VAC14, AFG3L2, KLHL17, PEX3, RHOT1, H2AC4, FBXO9, HEY2, PTPA, PRPF8, CFAP298,
SNHG11, PHF23, VSTM2L, ZNF230, ACADVL, SPPL2B, CARS2, CTR9, DCAF12, DORIP1, MED25, ZNF428, MAPK1, ALG12, INTS12, YTHDF2, MED22, LINC02880, CEP192, SPG7, ZNF473, TRMT2A, NAPA, UBXN2A, NAXD,
ACTR10, VCP, PIP4P1, RGS18, PLA2G6, FAM81B, GOSR1, BRF2, KIAA0753, BEST3, SIRAL1, NFATC3, HEATR5B, PCDH15, MMP25, ATP6V1E1, DSC1, NAPG, MOB2, MPHOSPH8, RNF123, SERGEF, CHTF8, NAE1, GPS1,
KCTD4, LOC100505609, UQCR10, ITSN2, NUP98, NSFL1C, GGA3, SELENOO, TNFSF11, UBAP1, UPF3A, BAG1, COASY, RNF40, USP22, CHID1, HADHA, RASGRF1, CHMP1A, QTMAN, CACNA1C, POGLUT1, BATF, MTDH, GCN1,
P2RX4, PABPC5, ENTPD6, SCAND2P, ASCC2, NBR2, BEND3, BMP8B, INTS8, SLC27A4, CIDEA, AKIRIN2, SPRING1, TTC3, CCNL2, MIEF1, SLC9B1, GANAB, OGDH, NAT8B, CELF3, LARP7, LOC286177, SLC9A5, CC2D1B,
RNF31, RUBCN, PIAS4, SLC9A8, HNRNPCL1, INTS9, PRPF31, SNAPC2, C12orf43, LRPAP1, DNAJC3-DT, AP1B1, AP1G1, PROX1, CLEC4M, CYB561D1, GRHPR, BPI, UNC45A, ACSF3, PSG2, GP6, SMG6, FHIP1B, NPR2,
KIFC3, PTGDR, ICE2, SOCS4, ZNF225, RRP1, POLM, MAPK14, DOHH, WWP2, SBF1, ANKRD18A, R3HDM4, BSG, ASAH1, THOC1, LRRC52, ORAI1, MPDU1, SIDT2, ATAD2B, SNX4, TRAF2, AKT1, FLJ38717,
UQCR11, AGTR2, HADHB, GEMIN7, KIF3A, FBXL12, AFG3L1P, XPO7, SIK3, INPP5E, CCDC152, TTC5, SMIM21, ELMOD3, BRSK1, TUBG1, TRMT6, SH3BP1, IFT88, UCKL1, PDP2, VPS53, MLLT6, DDX54, ANKRD13A,
RNF19A, OAZ1, ZFR, ZC3H12D, METTL17, SMYD5, LYRM7, SLC1A6, CARM1, SEC23B, CLCA3P, HNRNPC, PPP4R1, GLOD4, RAPGEF6, PCGF3, PACSIN2, ZNF195, BRCC3, DPP10, PIGS, DAGLB, DHX8, TP53I13, AMIGO3,
NEK8, TMEM151A, TOX4, KATNA1, ORC4, TTLL4, FASTKD4, LOC100507462, WDCP, USP34, DEFB126, ASXL2, EYS, TRAPPC4, VAT1L, ATAD5, ZNF23, SNRNP70, C11orf87, MED16, STRN, MFSD12, ERICH6, GTF2F1, LOC100507520,
POLE, SUZ12, NOC4L, ARMH1, NPIPB15, THAP11, GFM2, UNC45B, SLC33A1, TTC31, SAMD12, PSMA3, LUZP4, RTL10, LOC440704, ZNF219, SLC13A1, GPAT4, CATSPERD, XPO4, GPR135, CHD8, HIF1AN, BEST1, PCYT1A,
SAMTOR, ICAM4, SPATA45, CWC25, AARSD1, SNX2, RHCE, FMO3, DNAL4, GSC, DUSP18, MAPRE1, PAF1, CRELD2, MYO7B, SREBF2, FSCN3, NUDC, PEX5L, ERF, NKAIN3, SLC25A31, LINC01565, SLC25A34, CD8A,
PET100, ANKFY1, ZDHHC8, TTC29, PTRHD1, MAMDC4
